3p deletion syndrome
Homo sapiens, Enrichr library Rare Diseases AutoRIF Gene Lists

Set type: genes associated with a disease
Resource: https://amp.pharm.mssm.edu/geneshot/

Genes (70):
- THRB (thyroid hormone receptor beta)
- ZNF80 (zinc finger protein 80)
- NAPB (NSF attachment protein beta)
- POR (cytochrome p450 oxidoreductase)
- IGF2 (insulin like growth factor 2)
- PMP22 (peripheral myelin protein 22)
- CRELD1 (CRELD disulfide isomerase 1)
- MPZ (myelin protein zero)
- INS (insulin)
- DRD2 (dopamine receptor D2)
- CNTN4 (contactin 4)
- MSC (musculin)
- CRBN (cereblon)
- BRCA1 (BRCA1 DNA repair associated)
- MEN1 (menin 1)
- ITPR1 (inositol 1,4,5-trisphosphate receptor type 1)
- SETD5 (SET domain containing 5)
- MSX2 (msh homeobox 2)
- RASGEF1B (RasGEF domain family member 1B)
- DICER1 (dicer 1, ribonuclease III)
- TP53 (tumor protein p53)
- RET (ret proto-oncogene)
- LRRN1 (leucine rich repeat neuronal 1)
- GPR15 (G protein-coupled receptor 15)
- CD38 (CD38 molecule)
- RAF1 (Raf-1 proto-oncogene, serine/threonine kinase)
- OXTR (oxytocin receptor)
- PTH (parathyroid hormone)
- CHL1 (cell adhesion molecule L1 like)
- ROBO2 (roundabout guidance receptor 2)
- ZAP70 (zeta chain of T cell receptor associated protein kinase 70)
- SDHB (succinate dehydrogenase complex iron sulfur subunit B)
- GABRB3 (gamma-aminobutyric acid type A receptor subunit beta3)
- SRGAP3 (SLIT-ROBO Rho GTPase activating protein 3)
- SNRPN (small nuclear ribonucleoprotein polypeptide N)
- PTER (phosphotriesterase related)
- L1CAM (L1 cell adhesion molecule)
- NSD1 (nuclear receptor binding SET domain protein 1)
- VHL (von Hippel-Lindau tumor suppressor)
- MTMR14 (myotubularin related protein 14)
- MTOR (mechanistic target of rapamycin kinase)
- NKX2-5 (NK2 homeobox 5)
- ATP2B2 (ATPase plasma membrane Ca2+ transporting 2)
- PGR (progesterone receptor)
- FHIT (fragile histidine triad diadenosine triphosphatase)
- MED1 (mediator complex subunit 1)
- TADA3 (transcriptional adaptor 3)
- SHH (sonic hedgehog signaling molecule)
- DROSHA (drosha ribonuclease III)
- THUMPD3 (THUMP domain 3 tRNA guanosine methyltransferase)
- STS (steroid sulfatase)
- DGCR8 (DGCR8 microprocessor complex subunit)
- BRCA2 (BRCA2 DNA repair associated)
- CD34 (CD34 molecule)
- TRPS1 (transcriptional repressor GATA binding 1)
- CNTN6 (contactin 6)
- PKD2 (polycystin 2, transient receptor potential cation channel)
- NF1 (neurofibromin 1)
- CAMK1 (calcium/calmodulin dependent protein kinase I)
- SDHD (succinate dehydrogenase complex subunit D)
- CAV3 (caveolin 3)
- FOXP1 (forkhead box P1)
- NIPBL (NIPBL cohesin loading factor)
- OLAH (oleoyl-ACP hydrolase)
- TIMP4 (TIMP metallopeptidase inhibitor 4)
- PDZRN3 (PDZ domain containing ring finger 3)
- APC (APC regulator of Wnt signaling pathway)
- PTPRG (protein tyrosine phosphatase receptor type G)
- CHAT (choline O-acetyltransferase)
- MITF (melanocyte inducing transcription factor)
